# motile cilium (GO:0031514)

Organism: Homo sapiens
Source: miEAA, GO Annotations indirect mature

microRNAs (633):
hsa-let-7a-5p, hsa-let-7b-5p, hsa-let-7c-5p, hsa-let-7d-5p, hsa-let-7e-5p, hsa-let-7f-5p, hsa-let-7g-5p, hsa-let-7i-5p, hsa-miR-1-3p, hsa-miR-100-5p, hsa-miR-101-3p, hsa-miR-103a-3p, hsa-miR-105-5p, hsa-miR-106a-5p, hsa-miR-106b-5p, hsa-miR-10a-5p, hsa-miR-10b-5p, hsa-miR-1199-3p, hsa-miR-1205, hsa-miR-1206, hsa-miR-1207-5p, hsa-miR-1208, hsa-miR-122-5p, hsa-miR-1224-3p, hsa-miR-1225-3p,
hsa-miR-1227-3p, hsa-miR-1228-3p, hsa-miR-1233-3p, hsa-miR-1234-3p, hsa-miR-1237-3p, hsa-miR-1238-3p, hsa-miR-1238-5p, hsa-miR-124-3p, hsa-miR-1243, hsa-miR-1247-3p, hsa-miR-1248, hsa-miR-1250-3p, hsa-miR-1253, hsa-miR-125a-3p, hsa-miR-125b-5p, hsa-miR-1261, hsa-miR-1266-3p, hsa-miR-127-5p, hsa-miR-1273h-3p, hsa-miR-1273h-5p, hsa-miR-1277-5p, hsa-miR-1279, hsa-miR-128-3p, hsa-miR-1285-3p, hsa-miR-129-5p,
hsa-miR-1298-3p, hsa-miR-1301-3p, hsa-miR-1304-3p, hsa-miR-130a-5p, hsa-miR-132-3p, hsa-miR-136-5p, hsa-miR-140-3p, hsa-miR-141-5p, hsa-miR-143-5p, hsa-miR-144-3p, hsa-miR-1470, hsa-miR-148a-3p, hsa-miR-148b-3p, hsa-miR-149-3p, hsa-miR-149-5p, hsa-miR-150-3p, hsa-miR-150-5p, hsa-miR-151a-3p, hsa-miR-152-3p, hsa-miR-1537-5p, hsa-miR-155-5p, hsa-miR-1587, hsa-miR-15a-5p, hsa-miR-15b-5p, hsa-miR-16-5p,
hsa-miR-17-3p, hsa-miR-17-5p, hsa-miR-181a-5p, hsa-miR-181b-5p, hsa-miR-181c-5p, hsa-miR-181d-5p, hsa-miR-1827, hsa-miR-185-5p, hsa-miR-186-3p, hsa-miR-186-5p, hsa-miR-18a-5p, hsa-miR-1908-3p, hsa-miR-1909-3p, hsa-miR-190a-3p, hsa-miR-1910-3p, hsa-miR-1910-5p, hsa-miR-1911-3p, hsa-miR-1915-3p, hsa-miR-192-5p, hsa-miR-195-5p, hsa-miR-196a-5p, hsa-miR-200b-3p, hsa-miR-200c-3p, hsa-miR-204-5p, hsa-miR-20a-5p,
hsa-miR-20b-5p, hsa-miR-21-5p, hsa-miR-211-5p, hsa-miR-2113, hsa-miR-2116-3p, hsa-miR-214-5p, hsa-miR-215-5p, hsa-miR-216a-3p, hsa-miR-216a-5p, hsa-miR-216b-5p, hsa-miR-218-1-3p, hsa-miR-218-5p, hsa-miR-219b-3p, hsa-miR-221-3p, hsa-miR-221-5p, hsa-miR-222-3p, hsa-miR-224-3p, hsa-miR-2277-3p, hsa-miR-2278, hsa-miR-2355-5p, hsa-miR-23a-3p, hsa-miR-23b-3p, hsa-miR-23c, hsa-miR-24-3p, hsa-miR-2467-3p,
hsa-miR-25-3p, hsa-miR-26b-5p, hsa-miR-27a-3p, hsa-miR-27b-3p, hsa-miR-302a-3p, hsa-miR-302a-5p, hsa-miR-302b-3p, hsa-miR-302c-3p, hsa-miR-302d-3p, hsa-miR-302e, hsa-miR-302f, hsa-miR-3064-3p, hsa-miR-3074-5p, hsa-miR-30a-3p, hsa-miR-30a-5p, hsa-miR-30b-3p, hsa-miR-30c-1-3p, hsa-miR-30c-2-3p, hsa-miR-30d-3p, hsa-miR-30e-3p, hsa-miR-31-5p, hsa-miR-3116, hsa-miR-3121-5p, hsa-miR-3122, hsa-miR-3124-3p,
hsa-miR-3126-3p, hsa-miR-3130-3p, hsa-miR-3133, hsa-miR-3135b, hsa-miR-3148, hsa-miR-3149, hsa-miR-3154, hsa-miR-3156-3p, hsa-miR-3157-5p, hsa-miR-3171, hsa-miR-3184-3p, hsa-miR-3187-5p, hsa-miR-3190-3p, hsa-miR-3190-5p, hsa-miR-3192-5p, hsa-miR-3197, hsa-miR-3199, hsa-miR-32-5p, hsa-miR-324-5p, hsa-miR-329-3p, hsa-miR-331-3p, hsa-miR-335-5p, hsa-miR-339-5p, hsa-miR-345-5p, hsa-miR-34a-3p,
hsa-miR-3612, hsa-miR-3613-3p, hsa-miR-362-3p, hsa-miR-3620-3p, hsa-miR-3620-5p, hsa-miR-3622a-3p, hsa-miR-3622b-3p, hsa-miR-3622b-5p, hsa-miR-363-3p, hsa-miR-3652, hsa-miR-365a-5p, hsa-miR-365b-5p, hsa-miR-3663-5p, hsa-miR-3667-3p, hsa-miR-3668, hsa-miR-367-3p, hsa-miR-3671, hsa-miR-3678-3p, hsa-miR-3680-3p, hsa-miR-3681-3p, hsa-miR-3688-3p, hsa-miR-3689a-3p, hsa-miR-3689b-3p, hsa-miR-3689c, hsa-miR-3689d,
hsa-miR-3691-3p, hsa-miR-3692-3p, hsa-miR-370-3p, hsa-miR-371a-5p, hsa-miR-371b-5p, hsa-miR-372-3p, hsa-miR-372-5p, hsa-miR-373-3p, hsa-miR-373-5p, hsa-miR-374c-3p, hsa-miR-375-3p, hsa-miR-376a-2-5p, hsa-miR-376c-3p, hsa-miR-377-3p, hsa-miR-377-5p, hsa-miR-378a-3p, hsa-miR-378a-5p, hsa-miR-378b, hsa-miR-378c, hsa-miR-378d, hsa-miR-378e, hsa-miR-378f, hsa-miR-378h, hsa-miR-378i, hsa-miR-382-5p,
hsa-miR-3913-5p, hsa-miR-3914, hsa-miR-3925-3p, hsa-miR-3926, hsa-miR-3927-3p, hsa-miR-3929, hsa-miR-3934-5p, hsa-miR-3935, hsa-miR-3941, hsa-miR-3942-5p, hsa-miR-3945, hsa-miR-3960, hsa-miR-411-5p, hsa-miR-412-3p, hsa-miR-421, hsa-miR-422a, hsa-miR-4252, hsa-miR-4253, hsa-miR-4257, hsa-miR-4262, hsa-miR-4264, hsa-miR-4269, hsa-miR-4270, hsa-miR-4272, hsa-miR-4278,
hsa-miR-4279, hsa-miR-4282, hsa-miR-4284, hsa-miR-4287, hsa-miR-4289, hsa-miR-429, hsa-miR-4292, hsa-miR-4300, hsa-miR-4301, hsa-miR-4302, hsa-miR-4306, hsa-miR-4307, hsa-miR-4311, hsa-miR-432-5p, hsa-miR-433-3p, hsa-miR-4330, hsa-miR-4422, hsa-miR-4430, hsa-miR-4438, hsa-miR-4441, hsa-miR-4451, hsa-miR-4458, hsa-miR-4462, hsa-miR-4463, hsa-miR-4467,
hsa-miR-4468, hsa-miR-4469, hsa-miR-4478, hsa-miR-4480, hsa-miR-4481, hsa-miR-4484, hsa-miR-4499, hsa-miR-4500, hsa-miR-4502, hsa-miR-450a-1-3p, hsa-miR-450b-5p, hsa-miR-4514, hsa-miR-4519, hsa-miR-451a, hsa-miR-452-3p, hsa-miR-4524a-3p, hsa-miR-4535, hsa-miR-4536-5p, hsa-miR-4537, hsa-miR-455-3p, hsa-miR-4638-3p, hsa-miR-4638-5p, hsa-miR-4639-3p, hsa-miR-4643, hsa-miR-4644,
hsa-miR-4645-5p, hsa-miR-4649-3p, hsa-miR-4658, hsa-miR-466, hsa-miR-4667-3p, hsa-miR-4668-5p, hsa-miR-4673, hsa-miR-4674, hsa-miR-4685-3p, hsa-miR-4686, hsa-miR-4688, hsa-miR-4691-5p, hsa-miR-4692, hsa-miR-4694-3p, hsa-miR-4699-3p, hsa-miR-4703-5p, hsa-miR-4704-3p, hsa-miR-4710, hsa-miR-4713-5p, hsa-miR-4715-3p, hsa-miR-4718, hsa-miR-4722-3p, hsa-miR-4722-5p, hsa-miR-4726-3p, hsa-miR-4728-5p,
hsa-miR-4731-5p, hsa-miR-4733-3p, hsa-miR-4738-5p, hsa-miR-4740-3p, hsa-miR-4742-3p, hsa-miR-4742-5p, hsa-miR-4745-5p, hsa-miR-4752, hsa-miR-4756-3p, hsa-miR-4758-5p, hsa-miR-4760-3p, hsa-miR-4763-3p, hsa-miR-4767, hsa-miR-4768-3p, hsa-miR-4772-3p, hsa-miR-4773, hsa-miR-4775, hsa-miR-4778-3p, hsa-miR-4787-5p, hsa-miR-4789-3p, hsa-miR-4789-5p, hsa-miR-4793-3p, hsa-miR-4793-5p, hsa-miR-4797-3p, hsa-miR-4797-5p,
hsa-miR-483-3p, hsa-miR-484, hsa-miR-485-5p, hsa-miR-486-3p, hsa-miR-489-3p, hsa-miR-490-3p, hsa-miR-492, hsa-miR-4999-5p, hsa-miR-499a-3p, hsa-miR-499b-3p, hsa-miR-5000-5p, hsa-miR-5003-3p, hsa-miR-5007-5p, hsa-miR-500a-5p, hsa-miR-501-5p, hsa-miR-5011-5p, hsa-miR-503-3p, hsa-miR-503-5p, hsa-miR-504-3p, hsa-miR-504-5p, hsa-miR-505-3p, hsa-miR-507, hsa-miR-508-5p, hsa-miR-512-3p, hsa-miR-513a-5p,
hsa-miR-513c-5p, hsa-miR-514b-5p, hsa-miR-515-5p, hsa-miR-516a-3p, hsa-miR-516b-3p, hsa-miR-5186, hsa-miR-5189-5p, hsa-miR-5192, hsa-miR-5193, hsa-miR-5196-3p, hsa-miR-519d-3p, hsa-miR-519d-5p, hsa-miR-519e-5p, hsa-miR-520a-3p, hsa-miR-520b-3p, hsa-miR-520c-3p, hsa-miR-520d-3p, hsa-miR-520e-3p, hsa-miR-520f-3p, hsa-miR-520g-3p, hsa-miR-520h, hsa-miR-522-3p, hsa-miR-526b-3p, hsa-miR-532-3p, hsa-miR-539-5p,
hsa-miR-544a, hsa-miR-548a-3p, hsa-miR-548a-5p, hsa-miR-548aa, hsa-miR-548ab, hsa-miR-548ad-5p, hsa-miR-548ae-3p, hsa-miR-548ae-5p, hsa-miR-548ah-3p, hsa-miR-548aj-3p, hsa-miR-548ak, hsa-miR-548am-3p, hsa-miR-548am-5p, hsa-miR-548ao-5p, hsa-miR-548ap-3p, hsa-miR-548ap-5p, hsa-miR-548aq-3p, hsa-miR-548aq-5p, hsa-miR-548ar-3p, hsa-miR-548ar-5p, hsa-miR-548as-5p, hsa-miR-548au-5p, hsa-miR-548av-5p, hsa-miR-548ax, hsa-miR-548ay-5p,
hsa-miR-548az-3p, hsa-miR-548b-3p, hsa-miR-548b-5p, hsa-miR-548bb-5p, hsa-miR-548c-3p, hsa-miR-548c-5p, hsa-miR-548d-5p, hsa-miR-548e-3p, hsa-miR-548e-5p, hsa-miR-548f-3p, hsa-miR-548h-5p, hsa-miR-548i, hsa-miR-548j-3p, hsa-miR-548j-5p, hsa-miR-548k, hsa-miR-548n, hsa-miR-548o-5p, hsa-miR-548s, hsa-miR-548t-3p, hsa-miR-548w, hsa-miR-548x-3p, hsa-miR-548y, hsa-miR-550b-2-5p, hsa-miR-557, hsa-miR-5580-3p,
hsa-miR-5582-3p, hsa-miR-5582-5p, hsa-miR-5584-5p, hsa-miR-5585-5p, hsa-miR-5589-5p, hsa-miR-559, hsa-miR-5591-5p, hsa-miR-562, hsa-miR-568, hsa-miR-5692a, hsa-miR-5695, hsa-miR-5697, hsa-miR-5698, hsa-miR-590-3p, hsa-miR-603, hsa-miR-607, hsa-miR-6071, hsa-miR-6072, hsa-miR-6077, hsa-miR-6079, hsa-miR-6085, hsa-miR-6086, hsa-miR-6089, hsa-miR-6090, hsa-miR-612,
hsa-miR-6124, hsa-miR-6125, hsa-miR-6131, hsa-miR-6132, hsa-miR-6134, hsa-miR-615-3p, hsa-miR-616-3p, hsa-miR-616-5p, hsa-miR-627-3p, hsa-miR-630, hsa-miR-636, hsa-miR-640, hsa-miR-6499-3p, hsa-miR-650, hsa-miR-6504-3p, hsa-miR-6507-3p, hsa-miR-6511a-5p, hsa-miR-6511b-5p, hsa-miR-6513-5p, hsa-miR-6514-3p, hsa-miR-6516-3p, hsa-miR-6516-5p, hsa-miR-659-5p, hsa-miR-660-3p, hsa-miR-665,
hsa-miR-670-3p, hsa-miR-671-5p, hsa-miR-6715b-5p, hsa-miR-6721-5p, hsa-miR-6722-3p, hsa-miR-6726-3p, hsa-miR-6726-5p, hsa-miR-6727-3p, hsa-miR-6730-3p, hsa-miR-6732-3p, hsa-miR-6736-3p, hsa-miR-6738-3p, hsa-miR-6741-3p, hsa-miR-6743-5p, hsa-miR-6746-5p, hsa-miR-6747-3p, hsa-miR-6749-3p, hsa-miR-6750-3p, hsa-miR-6754-3p, hsa-miR-6754-5p, hsa-miR-676-5p, hsa-miR-6760-3p, hsa-miR-6764-5p, hsa-miR-6765-3p, hsa-miR-6765-5p,
hsa-miR-6770-3p, hsa-miR-6771-3p, hsa-miR-6777-3p, hsa-miR-6778-3p, hsa-miR-6779-5p, hsa-miR-6780a-5p, hsa-miR-6785-5p, hsa-miR-6787-3p, hsa-miR-6788-5p, hsa-miR-6789-5p, hsa-miR-6790-3p, hsa-miR-6790-5p, hsa-miR-6791-3p, hsa-miR-6791-5p, hsa-miR-6792-3p, hsa-miR-6799-5p, hsa-miR-6800-3p, hsa-miR-6801-3p, hsa-miR-6807-5p, hsa-miR-6808-5p, hsa-miR-6810-3p, hsa-miR-6811-3p, hsa-miR-6811-5p, hsa-miR-6813-5p, hsa-miR-6814-5p,
hsa-miR-6817-3p, hsa-miR-6820-5p, hsa-miR-6821-3p, hsa-miR-6824-5p, hsa-miR-6827-5p, hsa-miR-6828-3p, hsa-miR-6828-5p, hsa-miR-6829-3p, hsa-miR-6831-5p, hsa-miR-6833-5p, hsa-miR-6835-3p, hsa-miR-6836-3p, hsa-miR-6836-5p, hsa-miR-6837-3p, hsa-miR-6838-3p, hsa-miR-6840-3p, hsa-miR-6843-3p, hsa-miR-6847-3p, hsa-miR-6848-3p, hsa-miR-6851-5p, hsa-miR-6860, hsa-miR-6861-3p, hsa-miR-6862-5p, hsa-miR-6867-3p, hsa-miR-6870-3p,
hsa-miR-6873-3p, hsa-miR-6873-5p, hsa-miR-6878-5p, hsa-miR-6880-5p, hsa-miR-6883-5p, hsa-miR-6884-5p, hsa-miR-6890-3p, hsa-miR-6891-3p, hsa-miR-6893-3p, hsa-miR-6893-5p, hsa-miR-7-5p, hsa-miR-7106-5p, hsa-miR-7107-5p, hsa-miR-7109-3p, hsa-miR-7110-3p, hsa-miR-7113-3p, hsa-miR-7151-3p, hsa-miR-7152-5p, hsa-miR-7154-5p, hsa-miR-7159-5p, hsa-miR-7160-5p, hsa-miR-7162-5p, hsa-miR-764, hsa-miR-7703, hsa-miR-7847-3p,
hsa-miR-7849-3p, hsa-miR-7851-3p, hsa-miR-7853-5p, hsa-miR-7855-5p, hsa-miR-7977, hsa-miR-8052, hsa-miR-8054, hsa-miR-8055, hsa-miR-8057, hsa-miR-8062, hsa-miR-8064, hsa-miR-8065, hsa-miR-8068, hsa-miR-8072, hsa-miR-8073, hsa-miR-8081, hsa-miR-8084, hsa-miR-8485, hsa-miR-877-3p, hsa-miR-885-5p, hsa-miR-887-5p, hsa-miR-888-3p, hsa-miR-9-3p, hsa-miR-920, hsa-miR-92a-3p,
hsa-miR-92b-3p, hsa-miR-93-5p, hsa-miR-940, hsa-miR-942-5p, hsa-miR-944, hsa-miR-95-5p, hsa-miR-98-5p, hsa-miR-99b-5p
